GO term: potassium channel activator activity
Species: Xenopus laevis
Database: Gene Ontology annotations
Description: Binds to and increases the activity of a potassium channel, resulting in its opening.
Identifier: GO:0099104
Parent terms: is a potassium channel regulator activity; is a channel activator activity
Aspect: molecular function
Evidence codes: ISS sequence or structural similarity

Genes annotated directly (1):
- akt1.S (AKT serine/threonine kinase 1 S homeolog): enables, ISS
